# short stature, hearing loss, retinitis pigmentosa, and distinctive facies

Organism: Xenopus tropicalis
Source: Alliance of Genome Resources disease annotations
Evidence codes: IEA electronic annotation

A syndrome that is characterized by short stature, brachydactyly, dysmorphic facial features, hearing loss, and visual impairment and that has material basis in homozygous or compound heterozygous mutation in the EXOSC2 gene on chromosome 9q34.

Associated genes (1):
- exosc2 (exosome component 2): implicated via orthology, IEA based on EXOSC2 (Hsa), RRP4 (Sce), Rrp4 (Dme)

Identifier: DOID:0081175
Synonyms: EXOSC2-related condition; RETINITIS PIGMENTOSA-HEARING LOSS-PREMATURE AGING-SHORT STATURE-FACIAL DYSMORPHISM SYNDROME; SHRF
Parent terms: is a autosomal recessive disease; is a retinitis pigmentosa; is a syndrome; is a Facies; is a Hearing Loss; is a Dwarfism
